Organism: Bos taurus
Source: Gene Ontology annotations
Aspect: biological process
Evidence codes: IBA biological aspect of ancestor; IEA electronic annotation; ISS sequence or structural similarity

Genes annotated directly (4):
- CXADR (CXADR Ig-like cell adhesion molecule): involved in, ISS
- LRRC10 (leucine rich repeat containing 10): involved in, IBA
- ASB2 (ankyrin repeat and SOCS box containing 2): involved in, ISS
- ALPK3 (alpha kinase 3): involved in, IBA

Genes annotated directly: involved in, IEA (5):
MYH11, ALPK2, PRICKLE1, A0A3Q1NI96, ACTN2

Further genes annotated to more specific terms (10):
MAML1, ADPRHL1, PDGFRB, TCAP, CSRP3, NKX2-6, PROX1, SHOX2, NEBL, BMP10

GO term: cardiac muscle cell development
The process whose specific outcome is the progression of a cardiac muscle cell over time, from its formation to the mature state.
Identifier: GO:0055013
Synonyms: cardiac muscle fiber development; cardiac muscle fibre development; cardiomyocyte cell development; heart muscle cell development
Parent terms: is a striated muscle cell development; is a cardiac cell development; part of cardiac muscle cell differentiation
Child terms with annotated genes: cardiac myofibril assembly (6); atrial cardiac muscle cell development (1); ventricular cardiac muscle cell development (3); cardiac pacemaker cell development (2)
